hsa-miR-4772-5p
Homo sapiens, Harmonizome dataset TargetScan Predicted Conserved microRNA Targets

Link: http://www.targetscan.org/cgi-bin/targetscan/vert_70/targetscan.cgi?mirg=hsa-miR-4772-5p
Set type: microRNA
Association: target gene-microRNA associations predicted using conserved miRNA seed sequences
Measurement: association by computational motif search

Genes (124):
- CNOT4 (CCR4-NOT transcription complex subunit 4)
- SOX11 (SRY-box transcription factor 11)
- HOXD9 (homeobox D9)
- QTMAN (queuosine-tRNA mannosyltransferase)
- FUS (FUS DNA/RNA binding protein)
- RCAN2 (regulator of calcineurin 2)
- TNIP3 (TNFAIP3 interacting protein 3)
- PRDM5 (PR/SET domain 5)
- MTPN (myotrophin)
- ACO2 (aconitase 2)
- GALNT7 (polypeptide N-acetylgalactosaminyltransferase 7)
- KLHDC10 (kelch domain containing 10)
- BCL2L13 (BCL2 like 13)
- SHISA7 (shisa family member 7)
- BHMT (betaine--homocysteine S-methyltransferase)
- IPO7 (importin 7)
- APP (amyloid beta precursor protein)
- ITPR2 (inositol 1,4,5-trisphosphate receptor type 2)
- CDC40 (cell division cycle 40)
- MYO7A (myosin VIIA)
- WIPF2 (WAS/WASL interacting protein family member 2)
- PRC1 (protein regulator of cytokinesis 1)
- MUC20 (mucin 20, cell surface associated)
- HNRNPDL (heterogeneous nuclear ribonucleoprotein D like)
- IQSEC2 (IQ motif and Sec7 domain ArfGEF 2)
- ZDHHC5 (zDHHC palmitoyltransferase 5)
- LRRC8C (leucine rich repeat containing 8 VRAC subunit C)
- USP18 (ubiquitin specific peptidase 18)
- COL23A1 (collagen type XXIII alpha 1 chain)
- RBM20 (RNA binding motif protein 20)
- ATXN1L (ataxin 1 like)
- CELF3 (CUGBP Elav-like family member 3)
- GZF1 (GDNF inducible zinc finger protein 1)
- MTCP1 (mature T cell proliferation 1)
- UNC119B (unc-119 lipid binding chaperone B)
- SHANK2 (SH3 and multiple ankyrin repeat domains 2)
- SLITRK4 (SLIT and NTRK like family member 4)
- NOVA1 (NOVA alternative splicing regulator 1)
- DNMT3A (DNA methyltransferase 3 alpha)
- SAYSD1 (SAYSVFN motif domain containing 1)
- IL12B (interleukin 12B)
- PRUNE1 (prune exopolyphosphatase 1)
- SYNPO2L (synaptopodin 2 like)
- RAP2A (RAP2A, member of RAS oncogene family)
- TMEM260 (transmembrane protein 260)
- RNF14 (ring finger protein 14)
- KPNA1 (karyopherin subunit alpha 1)
- RBMS1 (RNA binding motif single stranded interacting protein 1)
- COL11A2 (collagen type XI alpha 2 chain)
- MPRIP (myosin phosphatase Rho interacting protein)
- ARNT (aryl hydrocarbon receptor nuclear translocator)
- GPR173 (G protein-coupled receptor 173)
- ARHGAP36 (Rho GTPase activating protein 36)
- CBX5 (chromobox 5)
- RALGPS1 (Ral GEF with PH domain and SH3 binding motif 1)
- ATXN7L1 (ataxin 7 like 1)
- MMP24 (matrix metallopeptidase 24)
- F13A1 (coagulation factor XIII A chain)
- VCPIP1 (valosin containing protein interacting protein 1)
- PHF21A (PHD finger protein 21A)
- MGA (MAX dimerization protein MGA)
- IGF2BP1 (insulin like growth factor 2 mRNA binding protein 1)
- RMND5A (required for meiotic nuclear division 5 homolog A)
- FAM43B (family with sequence similarity 43 member B)
- MARCHF2 (membrane associated ring-CH-type finger 2)
- FOS (Fos proto-oncogene, AP-1 transcription factor subunit)
- FGF7 (fibroblast growth factor 7)
- HIPK2 (homeodomain interacting protein kinase 2)
- COPZ1 (coat protein complex I subunit zeta 1)
- DNAJC18 (DnaJ heat shock protein family (Hsp40) member C18)
- RAPGEF2 (Rap guanine nucleotide exchange factor 2)
- ERBB4 (erb-b2 receptor tyrosine kinase 4)
- AGFG1 (ArfGAP with FG repeats 1)
- FRAT1 (FRAT regulator of Wnt signaling pathway 1)
- RBM33 (RNA binding motif protein 33)
- ACVR1B (activin A receptor type 1B)
- PTMS (parathymosin)
- SEC63 (SEC63 protein translocation regulator)
- QKI (QKI, KH domain containing RNA binding)
- KPNA6 (karyopherin subunit alpha 6)
- ATP1B2 (ATPase Na+/K+ transporting subunit beta 2)
- PANK1 (pantothenate kinase 1)
- COL5A3 (collagen type V alpha 3 chain)
- NFAT5 (nuclear factor of activated T cells 5)
- SORCS1 (sortilin related VPS10 domain containing receptor 1)
- ST8SIA4 (ST8 alpha-N-acetyl-neuraminide alpha-2,8-sialyltransferase 4)
- PRDX3 (peroxiredoxin 3)
- ENDOD1 (endonuclease domain containing 1)
- SP1 (Sp1 transcription factor)
- TMED9 (transmembrane p24 trafficking protein 9)
- SHMT2 (serine hydroxymethyltransferase 2)
- ARHGEF12 (Rho guanine nucleotide exchange factor 12)
- EPN2 (epsin 2)
- SBK1 (SH3 domain binding kinase 1)
- SPRY3 (sprouty RTK signaling antagonist 3)
- HEMK1 (HemK methyltransferase 1, mitochondrial release factors N(5)-glutamine)
- SYNGAP1 (synaptic Ras GTPase activating protein 1)
- SOCS3 (suppressor of cytokine signaling 3)
- IRF1 (interferon regulatory factor 1)
- FZD4 (frizzled class receptor 4)
- HOOK1 (hook microtubule tethering protein 1)
- ANKRD52 (ankyrin repeat domain 52)
- MAP3K2 (mitogen-activated protein kinase kinase kinase 2)
- RUNX1 (RUNX family transcription factor 1)
- VAMP2 (vesicle associated membrane protein 2)
- GAB1 (GRB2 associated binding protein 1)
- UBL3 (ubiquitin like 3)
- SYT11 (synaptotagmin 11)
- RAPGEF6 (Rap guanine nucleotide exchange factor 6)
- RASL10B (RAS like family 10 member B)
- MOB3B (MOB kinase activator 3B)
- CUX1 (cut like homeobox 1)
- PTGS1 (prostaglandin-endoperoxide synthase 1)
- CCND2 (cyclin D2)
- ANKRD13C (ankyrin repeat domain 13C)
- PIP4K2B (phosphatidylinositol-5-phosphate 4-kinase type 2 beta)
- MCTP2 (multiple C2 and transmembrane domain containing 2)
- PAX6 (paired box 6)
- KIF5C (kinesin family member 5C)
- BLOC1S6 (biogenesis of lysosomal organelles complex 1 subunit 6)
- DDX6 (DEAD-box helicase 6)
- LPP (LIM domain containing preferred translocation partner in lipoma)
- DCX (doublecortin)
- FMNL3 (formin like 3)
